synapse assembly
Caenorhabditis elegans, Gene Ontology annotations

The aggregation, arrangement and bonding together of a set of components to form a synapse. This process ends when the synapse is mature (functional).

Identifier: GO:0007416
Synonyms: synapse biogenesis; synaptogenesis
Parent terms: is a cell junction assembly; is a synapse organization; part of nervous system development
Child terms with annotated genes: synapse assembly involved in innervation (1); presynapse assembly (2); postsynapse assembly (3); excitatory synapse assembly (2); inhibitory synapse assembly (2)
Aspect: biological process
Evidence codes: IBA biological aspect of ancestor; IDA direct assay; IMP mutant phenotype; NAS non-traceable author statement

Genes annotated directly (11):
- ldb-1 (LIM domain-binding protein 1;LIM interaction domain-containing protein): involved in, IMP PMID:21115607
- lnp-1 (Endoplasmic reticulum junction formation protein lunapark;Endoplasmic reticulum junction formation protein lunapark-1): involved in, IMP PMID:18279315
- mtm-6 (Phosphatidylinositol-3,5-bisphosphate 3-phosphatase MTMR6;phosphatidylinositol-3,5-bisphosphate 3-phosphatase): involved in, NAS PMID:25479419
- mtm-9 (Myotubularin-related protein 9): involved in, NAS PMID:25479419
- nab-1 (Neurabin-1): involved in, IMP PMID:22231427
- ptp-3 (Tyrosine-protein phosphatase Lar-like;protein-tyrosine-phosphatase): involved in, IMP PMID:16107639
- sad-1 (Serine/threonine kinase SAD-1): involved in, IMP PMID:11182085
- sam-10 (Single-stranded DNA-binding protein homolog sam-10): involved in, IMP PMID:21115607
- syg-1 (Ig-like domain-containing protein;Synaptogenesis protein syg-1): involved in, IMP (occurs in HSN) PMID:24439377; IDA PMID:24485456
- syg-2 (Nephrin;Synaptogenesis protein syg-2): involved in, IMP (occurs in HSN) PMID:21858180; IDA PMID:24485456
- unc-4 (Homeobox protein unc-4): involved in, IMP PMID:1538764

Genes annotated directly: involved in, IBA (4):
plx-1, plx-2, rig-1, rig-4

Complexes and other annotated entities (2):
- MTM6-MTM9 myotubularin lipid phosphatase complex: involved in, NAS PMID:25479419
- syg-1-syg-2 cell adhesion complex: involved in, IDA PMID:24485456

Further genes annotated to more specific terms (7):
mig-10, fsn-1, bam-2, lgc-36, nlg-1, nrx-1, lgc-37
